L-2-hydroxyglutaric aciduria
Drosophila melanogaster, Alliance of Genome Resources disease annotations

An 2-hydroxyglutaric aciduria that involves damage to cerebellum affecting movement coordination resulting in problems with balance and muscle coordination (ataxia).

Identifier: DOID:0050574
Synonyms: L2HGA; L2HGDH-RELATED CONDITION; L-2-hydroxyglutaric acidemia; L-2-hydroxyglutaricacidemia
Parent terms: is a 2-hydroxyglutaric aciduria; is a cerebellar disease
Evidence codes: IEA electronic annotation

Associated genes (1):
- L2HGDH (L-2-hydroxyglutarate dehydrogenase): implicated via orthology, IEA based on L2HGDH (Hsa), L2hgdh (Mmu)
